Organism: Homo sapiens
Source: Enrichr library PFOCR Pathways 2023
Set type: genes read from a pathway figure of a published paper
Resource: https://pfocr.wikipathways.org/

Genes (9):
- PML (PML nuclear body scaffold)
- EHD2 (EH domain containing 2)
- VPS35 (VPS35 retromer complex component)
- LDLR (low density lipoprotein receptor)
- AMPH (amphiphysin)
- F3 (coagulation factor III, tissue factor)
- CAPZB (capping actin protein of muscle Z-line subunit beta)
- VPS25 (vacuolar protein sorting 25 homolog)
- OTP (orthopedia homeobox)

Set: PMC7030939 F7
Study: PMC7030939
